# hsa-miR-103a-3p (part 2 of 3)

Organism: Homo sapiens
Source: DIANA-TarBase v9

Targets supported by HITS-CLIP, Microarrays, PAR-CLIP (229):
TOPBP1, DENND4B, RNF43, CCNF, SLC41A2, CSNK1G2, NEMP2, NUF2, SACK1D, MIS18A, CEP135, TCP11L1, GINS4, VAMP8, ANKFY1, NCAPD2, POFUT1, PLSCR4, ODC1, KITLG, FANCD2, CTNNBIP1, RRM1, ARMC1, IGSF3,
POLDIP2, LMAN2L, ENTREP3, JPH1, SEMA6B, MYBL1, PAWR, ZDHHC4, SMC2, TCF19, EYA1, FOXA1, CDC7, PDE7A, SLC71A2, SCAMP3, IPO9, DIAPH1, DLGAP5, WWP2, FBXO5, MYO6, UBE2C, SFT2D2, PIP5K1A,
MCM7, NCAPG2, ASPM, GUCD1, RAP1GAP, MACC1, MANEAL, TMEM97, TARBP2, FN3KRP, PBK, HELLS, SEMA3C, PRC1, RTTN, GPAT4, APOBEC3C, POLH, RBL1, STIL, NSD2, MCM6, GSTCD, ARID1A, TIMELESS,
KIF14, POLE, POLA1, TSR2, HASPIN, CEP55, TUBD1, MPZL3, PTBP2, CARM1, ZGRF1, GUCY1A1, GRN, MCM3, PLAGL1, RFC2, LRIG1, H2AC4, PHACTR4, CDCA7, FANCA, SPG21, PLA2G15, PRKACA, PIEZO1,
E2F7, DNASE1L1, CAMKK2, AURKB, GAS2L3, SMYD5, DUS1L, CIAPIN1, TMPO, HMGB2, CDT1, GATAD2A, PPP2R2D, PPIH, FGFRL1, AURKA, OIP5, CENPI, ZNF512, ATG9A, LAPTM4A, VPS4A, ABCF1, E2F8, SUN2,
E2F2, HSDL1, FOXJ2, ORC6, TDRD7, KANSL3, HR, CIP2A, HACD2, BTBD9, KIF23, SMPD1, PPP4R1, CENPO, PIGB, TICRR, FKBP5, CEP295, PLPP1, KIF20B, TMT1A, SNX12, GPAA1, NCAPG, RNASEH2A,
CNNM3, TBC1D13, PRMT6, CYB561, NAA60, CDC45, LMNB1, H1-3, DLG5, RMI1, CDK6, PHF19, BCAT2, DEPDC1, NASP, CCNA2, SLC29A1, CDCA4, SHCBP1, SMPD4, LRIG3, MELK, BRCA1, RASSF5, AGO3,
NRBP1, ARIH2, NEMP1, ZC3H7B, POLE3, PCNA, TTI1, GGA3, CDC6, RNF157, CLIP1, HADH, RUBCN, FANCI, ADGRL1, BACE1, AADAT, MATCAP2, NUSAP1, PAX9, BTG2, MTF1, NUP210, TMED8, RRM2,
GTSE1, GPR63, TOP2A, UBR7, C2CD5, PCDH7, MTBP, MYO19, PGAP6, LIG1, DMAC2L, NIPAL2, RFC3, ANLN, RFC5, DISP1, DDHD2, ANAPC11, NCAPD3, CRYBG1, HJURP, RACGAP1, TRIP13, LIN9, KNL1,
TM7SF3, KIFC1, H4C4, SLC68A1

Targets supported by HITS-CLIP, Microarrays, PAR-CLIP, RIP-Seq (3):
- MKI67 (marker of proliferation Ki-67)
- TFPI2 (tissue factor pathway inhibitor 2)
- ASF1B (anti-silencing function 1B histone chaperone)

Targets supported by HITS-CLIP, Microarrays, PAR-CLIP, RIP-Seq, RNA-Seq, qCLASH (1):
TRIAP1

Targets supported by HITS-CLIP, Microarrays, PAR-CLIP, RNA-Seq (3):
CUL4A, GALNT7, LBR

Targets supported by HITS-CLIP, Microarrays, PAR-CLIP, RNA-Seq, qCLASH (1):
WEE1

Targets supported by HITS-CLIP, Microarrays, PAR-CLIP, qCLASH (20):
- ABCF2 (ATP binding cassette subfamily F member 2)
- ANKRD52 (ankyrin repeat domain 52)
- ARAF (A-Raf proto-oncogene, serine/threonine kinase)
- BAZ2A (bromodomain adjacent to zinc finger domain 2A)
- CC2D1B (coiled-coil and C2 domain containing 1B)
- CCNB1 (cyclin B1)
- CTDSPL (CTD small phosphatase like)
- EGR1 (early growth response 1)
- H1-2 (H1.2 linker histone, cluster member)
- INTS4 (integrator complex subunit 4)
- KAT7 (lysine acetyltransferase 7)
- MYBL2 (MYB proto-oncogene like 2)
- PHIP (PHIP subunit of CUL4-Ring ligase complex)
- PNPLA2 (patatin like domain 2, triacylglycerol lipase)
- PRPS2 (phosphoribosyl pyrophosphate synthetase 2)
- RAB1B (RAB1B, member RAS oncogene family)
- RPA1 (replication protein A1)
- TCTN3 (tectonic family member 3)
- TK1 (thymidine kinase 1)
- TMEM87A (transmembrane protein 87A)

Targets supported by HITS-CLIP, Microarrays, RIP-Seq (2):
HMOX1, MED20

Targets supported by HITS-CLIP, Microarrays, RNA-Seq, qCLASH (1):
ANKMY2

Targets supported by HITS-CLIP, Microarrays, qCLASH (2):
- GIT2 (GIT ArfGAP 2)
- TBC1D4 (TBC1 domain family member 4)

Targets supported by HITS-CLIP, PAR-CLIP (3282):
RRAGC CPSF2 MICAL3 TFE3 SERP1 HS3ST3B1 SLC22A23 SDC3 NOA1 PHF20 UBE2L3 SRRM2 SCAF11 DDB1 GSK3A PACS2 EMC10 KIF21B HUWE1 REV1 ZNF771 FADD RMND5A EDIL3 LTAP1
ATPAF1 GNB2 AP1G2 CDC40 BLTP3A UTP25 CELF1 CASP3 KAT8 CHD9 ZZZ3 DCAF1 TRPM7 NCOA2 RBM10 STRADA GPN2 PCGF3 VTI1B ARL2 SLC1A5 ZNF282 TBC1D9B DLK2 PARP9
C14orf132 OSBPL3 FARP2 DHX40 NECAP1 CEP170B PPP2R5C CLCN4 RGMB IVNS1ABP KDM7A SNRPA MEF2D STRAP EIF1AD INSIG1 PSEN1 NOD1 GID8 ABL1 RWDD1 FGFR1 DENND2B RSBN1 BID
TWF1 SPR TUBA1A ATOSB SAE1 SEC23IP ITPRIP ILF2 PITPNM1 LNPEP CLCN5 TMBIM4 COL6A2 WDSUB1 ZFYVE26 PPP2R5E NPM1 PPP1R37 FN1 RELN ZDHHC7 CHIC1 CCNYL1 BRD2 RRAS
STAG1 POLR1F SNX17 RAB28 GNB1L USO1 PSMA6 DCTN2 EAPP TEFM ANP32E HS6ST3 FCHSD2 OXA1L ATG7 PPRC1 TUBG2 UBE2R2 G3BP1 HMCES CDK19 CDC5L SALL1 RBM33 NAB2
JAGN1 MCF2L COPS2 FAM168B PNPLA6 TMEM38B CAMSAP2 LATS1 MTSS2 ANTXR1 SLC39A4 RIC8A GPATCH4 DPY19L1 UBA6 ETV5 RAC1 SLC11A2 RNF44 USP34 GPT2 ACACA ZDHHC16 INF2 NONO
TNKS2 CLSTN1 NR4A1 ZBTB18 HYOU1 LONP2 KDM4B ITGA7 YWHAE AFAP1 POLR3C DOLPP1 GSR GREM2 SCML1 RORA MLXIP TTC8 ATP6V0B AGO4 NCKIPSD TOR1A MKRN1 SLC26A11 MIOS
ELF1 FURIN TGFBR3 RAP2C SLC25A5 STK35 TOR3A NDUFS8 KIF1B RTN3 DCAF8 SNX25 DHX30 LRP1 KIAA1671 MYRF ALDH2 ZNF121 BAHD1 CRIM1 ITPRID2 AFTPH CTTNBP2 STK38L ADISSP
NFIC LZTS2 NUDT21 TENT5C LYST FLNB MAP4K2 RRP1B CHMP3 SEPTIN9 WDR5 LDHA NEK9 ZNRF2 FAM135A WBP11 GTF3C1 SPRED2 GRB2 STT3B RBM42 DUSP7 CDC42 ZMIZ1 SMARCAD1
CDK5R1 SLC27A4 XPR1 TMEM63B MRPL44 RIOK3 AJUBA ANKRA2 TFG JARID2 TTYH2 IPO7 YTHDC2 TNRC6B EPHX1 GBF1 SERAC1 OSBPL2 GCC2 FZD5 NUP214 G3BP2 KBTBD8 ACSL4 CCDC117
CLPX TIFA NUP50 VGF GNL3L ATXN1L UQCRC1 MSI2 PXDN SUSD6 SEZ6L2 SFT2D1 SEMA4B PSMB1 HIC2 YWHAQ HNRNPH3 EIF4B DENND1B EDEM3 RAB5C LMBR1L GPR161 SYN2 PRKAG2
MNT IRAK4 TGOLN2 LIFR RABGAP1L EIF3CL MTERF3 ZNF592 CUL7 SESN2 PHGDH EIF2S1 BAP1 CYP7B1 LPCAT4 UBQLN2 PRRC1 FLII MGAT5 ATP9A CIB1 KMT2D RAB1A FARSA EIF5B
RPL8 PRKCA SLC9A6 TMCC1 VAPB SALL3 SLC16A14 GLOD4 NAB1 TCFL5 PACC1 NUDT3 TBCC CAMSAP3 ARFRP1 SHANK2 NEURL4 LSG1 SLU7 QARS1 ABCA3 MCOLN1 SCO1 THRAP3 PELP1
DENND5B CSTF2T MYO18A UBE4B FRS2 RCOR1 DPF2 PTPRG ECHDC1 WASF3 ENO2 C5orf24 IARS1 PEG10 HLA-C MINDY1 BAG6 RPS6KA6 TIMP2 SUPV3L1 TMEM161B SDF4 NDST2 NCKAP1 SEMA7A
RNF7 MARCHF5 CD81 MAPKAP1 BAZ2B EXOC4 MYO1D ENSG00000249209 FBXO33 RAB3GAP1 PGRMC2 TSPYL1 USP22 MAD2L2 LYSMD3 SDHB NDFIP1 TYMP SLC4A2 UBA3 SYT12 HIGD2A GALNT2 STK17B TXNDC5
CLUH FRMD6 MAP3K2 SLC35E1 HSPA4 MKLN1 MROH6 CASZ1 KAT6B LSS OSMR MSMO1 ZNF142 TTL PSMD10 SLC5A3 KLHDC8B ACTR8 PRKAR1A FANCF LRP10 NECTIN4 MAT2A PC ALG2
OSTM1 VPS39 APH1A XRCC5 FZD10 MAN2B2 CNIH4 KIAA0232 REPIN1 ZNF362 SUN1 PTBP3 VPS13B SLC20A2 TBC1D20 DNMBP GJA3 GBA1 MID1 PMP22 MAGI2 TSPAN4 USP6NL TMEM181 ZKSCAN1
NUP133 LPAR1 ATRN PRDM1 BHLHE22 GRPEL2 COL18A1 BSN RREB1 UBE2A GRSF1 FGD6 ABRACL RPS6KC1 PLEKHF2 INTS6 SLIT3 CWF19L1 CFAP20 JADE2 RPS15A ARHGAP23 TAGLN2 IQCJ-SCHIP1 GNAQ
ZNF408 SIKE1 EYA3 DNMT3A CPSF7 TRPC4AP ACO2 EIF5A2 PCDHB5 PIM3 EXOSC6 SPAST SKIC8 UBE2QL1 DPAGT1 TWSG1 CTDSPL2 GNB4 HBS1L CAPZB EXTL2 ABTB3 GRIN1 SLC16A2 ELOVL1
TNFRSF21 SAT1 PREP YAF2 RAVER2 KIF1A TMEM60 TMTC3 VEZT FBXW2 SLC35C1 PDHA1 CHIC2 DOCK5 UBAP1 OXR1 AKT1 SNX16 YTHDF2 CEP76 PIGT PPP1R9B ACAP3 ATL3 PAFAH1B1
NARF TMEM254 TTPAL UBR5 MRPL42 CHST15 CREBRF HNRNPA1 PPP1R2 RSPRY1 KIF1C AATF GART SLC35B2 TMEM245 SIAH1 YKT6 ACSL3 ELL AGTRAP PTPRK SLC19A1 ARHGAP35 BNIP3 CLSTN3
INPPL1 DDI2 DBN1 SH3BP5L WIZ SLC45A3 TMEM131 DNAJC7 PRKAB2 CD37 DEDD2 HGH1 LRRC8B SEMA3F UBTD1 CTBP2 ZNF518B ITGAV HMGN3 NCOA6 PRR14L ZMYM3 TUBGCP2 UBR1 PPP6R1
RASGRF1 TSC22D1 MRPL4 SCAP LAMA5 CYP2S1 MBD1 RBM15B ARID4A TGFB2 TOMM70 PTPA LAMB1 ABI1 ZMPSTE24 MYH14 MAPK8IP2 RAB21 SMARCC2 EFCAB14 MEX3A HOXA3 UBL3 NAA30 SLC35F2
JOSD1 PTK6 NAV2 SECISBP2L SRP72 SNX4 EXOC5 JUP TMEM198 DHX16 PSMB3 CCND2 CIT EPHA2 USP33 ASH1L FMR1 IQSEC1 E2F5 SMC3 PLEKHH1 CPT1A SLC37A3 GLS CCN2
IPO5 PAG1 ATG14 SGPL1 JMY ZNF605 EXOSC9 GPSM2 EP400 ATXN10 CTBP1 ADGRG1 RNF19A RSAD1 SUDS3 WDR47 SEC61B TMEM43 CSNK1G3 PTHLH RYBP IFITM10 PLCB3 ZNF800 RARS1
TLN1 ACTR2 ETNK1 KCTD12 ELOVL5 SF3B3 NCOR2 POLR2D MED12 SIN3A MDH1 HELB EMC1 ATG13 OTUD1 CNN2 SPRY4 CHD7 PARN DESI2 S1PR3 RAP1GAP2 SETD6 MORF4L2 PYGB
AGAP1 SLC9A1 DNPEP VCAN STAT1 MRPS2 CEP250 NFKB2 MSL1 BRPF1 ACAT1 LARS2 GJC1 ZNF805 SLITRK1 KIAA0930 UTY AXIN2 CPNE1 CIAO1 SIDT2 EMP2 SYNCRIP DDX17 NHEJ1
HERC1 RAVER1 ARRDC4 SLAMF7 NSUN5 TDP2 FOXO4 CEP152 PDIA6 ZBTB25 DYNC1LI1 DCP1A EGFL7 KLF7 ARAP1 TUBB DKK1 TP53BP2 BRAP FGF9 CWC27 RPL36 PCSK5 SMAD2 TSR1
RAB36 SEC24B CBX5 ADIPOR1 AHNAK2 FCF1 PITPNM2 CCNH PCGF2 CNOT11 FAM162A TNKS HIPK1 GPANK1 RNPEP ELOVL6 SLF2 SEPTIN3 GIGYF1 PPP1R12B NCOA3 PSEN2 NISCH BIRC6 SPPL3
TMEM179B GRHL2 HSD17B12 CHM ACACB IMMT ABTB2 MDM4 ZNF569 CERS6 PUF60 RBM47 CLEC2D GSPT1 FBN2 HGSNAT NAT10 FCHSD1 ITGA6 ZBTB43 GNAI1 CALU MTF2 PRMT2IP SETX
UBN1 ENTPD2 NUTF2 OGT EDC3 ARHGAP32 LUC7L3 PRDX5 TOMM34 IGSF9 GATC POMT1 GOPC PCDHB11 SIPA1L2 CENPB KATNAL1 NCDN ALDH5A1 ATIC INIP HYPK UGGT1 PTK2 EIF4EBP2
EFNA1 RAD54L2 TRIM56 FZD3 FAF1 PTCD2 NUDT5 SFSWAP BAZ1B TXNIP ATP11B GTF3C2 CBLL1 CCNG1 SYNRG RPTOR LMNA DESI1 POLR3D PSMC3 TEX10 PCGF5 GNG12 ABCC10 NOMO2
GATAD1 CCNB1IP1 BMI1 CSNK2A2 TSPAN14 WDR3 SMAD7 CCDC167 TMEM230 SLC35F6 CD47 KCNJ2 CRLF3 PSME4 IARS2 ARL4C OTX1 MPHOSPH8 P4HB OAS3 VDAC3 SAFB DBI NCOR1 MEF2A
DAXX NSF CHERP ARHGAP12 KDM5C KCMF1 ATXN2 PTGR3 USP24 EIF5 MEGF9 DUSP5 OSBP ABHD17B COPS7A YIPF4 STARD10 MTMR3 PCBP2 USF3 METTL16 KLHL24 NSD3 PCNX3 FBXO42
GPRIN3 SND1 ARRDC1 PLCB2 TMEM250 SOCS5 KDM5D PCDHA11 RER1 SNX5 RHOA QRICH1 PLXNB2 ITM2C TOGARAM1 RELCH ADRB1 BTBD10 MYL6 SLC25A36 ATG4B BFAR PEX19 EVI5 IP6K2
CASK SLC30A1 SENP5 SLC33A2 CCT8 PHLPP1 TMEM167A DNAJA1 NFS1 PRR13 BMP2 AK3 DNAJB11 LMBR1 CALM1 LGR4 SMG9 SLC66A1 HMG20A UBAP2L VPS54 SSH2 MRPL2 ACLY GMFB
AXIN1 HLA-DPB1 CHMP1B BTBD3 VMA12 SBDS PSME3 MTSS1 ILF3 PRKD3 ACVR1B TIMM10B TAF5 COPS6 TM4SF1 NAP1L1 CHP1 TET3 SIK2 MMD VAMP3 CAPN15 CDIPT HHIP MIS18BP1
CSNK1E PLEKHG4 ASPH HNRNPL TRAF3 TRIM44 BTBD7 PLPP6 RGS2 WDR45B ABCA2 C1orf216 MUC5B ANKRD40 NUP160 HAUS2 MED14 GTF2H4 PYGL TRA2A RNASEK RNF11 MTMR2 GOT2 ARHGDIA
ZW10 CRY2 TRPV1 AKAP9 LAMB2 HACL2 TENM4 BCOR SSR2 RNF141 ATP6V1E1 MMP14 MET KIFBP IFIH1 SLC10A4 UBE2G2 CCNJ BRIX1 RESF1 STK36 ICE1 MGAT3 SIX4 VKORC1L1
CDK16 GPR180 NUP58 CNTNAP1 SPATS2 ASB1 SLC16A13 ENSG00000260272 PEDS1 EBF1 POPDC1 SLC38A2 SPPL2B SF1 KLHL42 EIF4G3 CGN NUP188 NDC1 NSD1 MTFR1L SETD2 RAB12 HIPK3 MAP3K9
CLN3 C6orf136 TCERG1 FITM1 ARL2BP BRWD1 FAF2 IDH1 ZSWIM4 PIKFYVE ZNF629 COX7B BPTF DNM2 CPNE3 UBXN6 PRPF19 GPRC5C MTCL2 TMEM259 CASP1 ZNF496 MOAP1 TNS2 DUSP8
EMD RGS5 KCNN2 ERBIN MYH10 PDK3 YIPF3 ATRAID CRNKL1 RRP12 GTF2H3 LRRC41 NAP1L4 TOB2 GATA3 MED1 SMCR8 RTL10 ARL8B PLAG1 CFLAR RBM12B ELAVL1 SLC1A4 SRRM1
PCDHA5 SIRT1 WDR35 UBR3 ENSG00000285304 THRA BCL9 TMBIM1 SELENBP1 MCAT MDN1 ANGEL2 SAC3D1 CUL4B MACROH2A1 ZNF318 DMXL2 LRRC47 USPL1 HADHA AKAP10 MCFD2 CACNA1B LPL NSFL1C
MKNK2 SERPINA1 SLC25A3 RINT1 ENSG00000250644 VPS28 POMGNT2 PSKH1 RAB11FIP2 DENND6A CNNM1 PPA1 SPATA2L CMTM6 VAV3 ID1 NPC1 LPGAT1 ZNF652 PIK3R1 LRFN3 RAB3IP RETREG2 COX18 NF1
TPP1 WDR7 SV2A SP3 NUP62 DLST NOC2L NOTCH2 LAMTOR3 MIEF1 GRIN2D GTF3C4 AAGAB HYCC2 GRB7 R3HDM2 NOTCH3 NAA50 UAP1L1 GPM6A CAMK2D ANAPC2 RHOBTB2 IRF9 ENSG00000270299
STXBP3 WRNIP1 PHLPP2 GPR176 STXBP1 COPG1 PRDX3 IKZF5 IKBKB IL1RAP CTNNB1 SOCS4 KIAA1217 FLOT1 GPI SPTSSB URB2 TPCN1 TAF4B EXOC1 TMEM38A IP6K1 EPB41 SKI PAICS
ARL6IP1 SARS2 STK40 NAA25 RPL7L1 TTC17 DHX9 KXD1 LRP12 ABCC3 CHMP7 MAVS ADGRA3 TRAPPC8 PSAT1 COL4A5 INTS7 NFYB TAOK1 LARP4 ATXN1 KCTD15 RNF144A ZNF618 ITPRIPL2
SNRPB ABHD4 RPE SULF2 ALKBH5 WIPF2 FKBP8 PTGFRN ZDHHC8 POLR1B SUZ12 RNMT SLC25A11 SERINC3 NACC1 ABCA1 HTR6 RFT1 EXOSC1 MARVELD1 CAD MPST PDE4D MED25 WAPL
PTPRF ZNF106 BRD1 GSK3B ADAM10 SERINC2 BCL2 CITED2 ARF3 RPS23 MAP4 ADK MLLT10 STIM2 BDP1 NUS1 KCNK1 PRAG1 PALM2AKAP2 CCT6A FLOT2 SYNGAP1 PPP2R1A HOXC10 TRIM37
ZNFX1 DIP2B DRAM2 PPP6C NSG1 SLAIN2 BICRAL SESN3 KIDINS220 MRFAP1 TTC9 WARS1 FNDC3A IQGAP1 OTUD5 CLEC16A CD164 ALG3 PTK2B RCHY1 TMED3 GPATCH8 ATP6V1A INO80D CTDSP2
RAB11FIP1 LMF2 SRI UBTD2 CLIP2 ELP1 NUMBL MSANTD4 ZFX HNRNPR PSME3IP1 ZDHHC21 ETV1 ENC1 PNISR TMEM64 SLC39A14 EIF4A3 CCNT1 PCDHA9 CHD5 CHPT1 SIMC1 HGF APLP2
STX16 PGBD1 SYNE3 MXD4 SYDE1 BCL2L11 STX1B ZSWIM6 TINAGL1 RAB10 GNPAT KLC1 DEDD PSMD1 PAM ERGIC3 TSHZ1 TBP NPLOC4 HCN3 DGUOK EMG1 ATP5F1E ICMT HSPA1B
PSAP HMGN4 EFR3B DGKH SHISAL1 RALGAPB LYSMD1 PDIA4 KLK6 FITM2 COPS7B PRP4K TULP4 MARK3 ZNF639 TRAK2 WASF2 FLNC SARS1 TCAF1 MATCAP1 DDX52 MAT2B ASB8 SLC29A2
SYAP1 TAF4 AVPI1 GGPS1 BCAS3 MAFG TSC22D3 HIF1AN CLASP1 STX1A TANC1 PTPMT1 DAP PRDM2 MMP3 TOMM20 BCAM PCM1 MPRIP FAM91A1 DSEL ZDHHC23 EFTUD2 DHX37 TPCN2
MED24 RBM8A SREBF2 HEG1 EIF4ENIF1 IGF2 STIM1 CPEB4 GTF2A1 ABCC5 GPATCH2L BTF3L4 SYNE1 NLN TLE1 MCL1 USP31 STIMATE BCS1L PRPF6 MAGED1 CDK17 PIP4K2C ARHGEF18 SET
PSMD2 RNGTT ANKRD50 SPIN1 CCNDBP1 TRAM2 DDX41 LTBP4 CTCF DDX5 UBA1 SCAF4 PDCD11 SHANK3 SLC17A5 TBCEL PLEKHA3 LONP1 SIK1 SCFD2 NIPSNAP1 SYMPK LARS1 TRIM41 THOC5
RCC1L NRP2 LRIF1 CLMN PLXNA1 INTU C2CD3 NAV1 FCGBP AXL TXNRD1 ATP6V0A1 PRDM15 IRGQ ERH KCNN4 ARFGAP3 SNRPC CAMK2G PGM1 WAC WWC3 STAU1 EIF3G PPM1A
TNPO3 DCAF11 TMEM147 FREM2 SEC14L1 ARF4 RBM27 MAPK8 MRPS18B MRPL10 ARMCX2 ATXN7L3 CACNB2 ARHGEF11 PIGO SON LAMP2 MBTD1 MRTFB LTBP3 IER2 DUSP16 CBX6 ARID5B RAB30
NFATC3 TSKU NET1 MMS19 GGT7 DNAAF5 PDHX LRBA ASPNAT H2BC9 SRSF2 APP CARNMT1 SLC10A3 SC5D AKAP11 NCBP2AS2 TANC2 PUM1 IRS2 SLC38A9 RBBP6 GON4L SLC39A1 EIF4G1
WDFY1 HTT ATF7 ANKRD27 DDIT4 INAFM1 AP1G1 EIF4G2 KMT2B TXN2 CTNND1 RDH11 DNAJB14 AP1M1 ENPP5 DMTF1 TGFBR2 CEBPG YWHAB BICC1 ADCY3 APEH CASC3 KHDC4 PTP4A2
CDC25A FOXRED1 OXSM PPM1E ARHGAP17 DGKD PLEKHA5 FERMT2 RMC1 SNRNP200 RIC1 LARP4B RPP40 KDM2A NSUN3 NACC2 FBRS METTL3 ZBTB33 PIK3C2B WNK2 NDRG1 SMC4 UNC50 UGT8
GMPPB BLTP2 PSRC1 SUPT16H DVL1 ERCC4 CYP51A1 ABHD2 PDIK1L SLC43A1 UPF2 RETSAT PSD ATP2B1 ADD1 TMEM167B PEDS1-UBE2V1 ESRP1 IGFBP2 HSPH1 CD99L2 ZBTB34 EID1 KTN1 ARID2
UQCR11 NCOA5 PPM1D IRF2 SESN1 PDE8B EIF5A ENTPD7 RNF220 ASH2L LASP1 ACHE ITGB8 VCP MORF4L1 SEMA6C SRPK1 ADCY5 NDN BAG5 ZNF207 VKORC1 STIP1 CACUL1 ATRIP
GLI2 TPI1 ATP6V1B2 MTMR4 ATP1B1 GNA12 STRN3 STK33 ERF MFN2 FXR2 PRPF8 AP4E1 ATXN7L3B CIZ1 CPT2 EI24 DUSP6 MTDH PDS5B ZMYND8 PITPNA ELOA KLF5 SLC5A6
SIX5 PRPF3 MARCHF7 TBX2 SEC23A PCF11 ZMYM2 GMEB1 STUB1 ZNF664 TMEM184B HSDL2 PPP2R2A C1orf21 TNPO2 NUP88 GPCPD1 ARPIN NEDD9 USP49 SUCLG1 PCDH9 RCBTB1 KIRREL1 DENND1A
SLC39A3 DDOST ASB3 JADE1 PBXIP1 DDX21 YWHAH ZFP91 DCAF12 GRAMD1A NR4A2 ARFGEF3 TARS1 EHMT2 H2BC3 PPP2R1B ST13 FBXO10 INTS5 RFX7 PLEKHG5 CARS1 CHD3 VPS35 GLMP
SRPK2 XPO1 NETO2 NDUFB8 MCRS1 PIK3AP1 CCNI FRK FEM1A NMT1 NDUFS1 TASOR2 TATDN2 ATAD2B BZW1 EXOSC10 MRPS10 ARPP19 ARFIP2 LSM11 HS2ST1 PITHD1 ESYT1 RPA3 GRIN2B
TCTA EIF3F AGFG1 MAPK8IP3 VAC14 TUFM NOTCH4 FAT1 YIPF2 TFAM ZNF680 DDX10 RNF130 ACOT8 UFM1 POLRMT MED13L MARF1 GTPBP10 POLR3A MCRIP1 PIK3CB GEMIN4 SDE2 TMEM135
XRN2 MACROD2 NOS1AP ALG13 SLC75A1 SEC61A2 PLRG1 STXBP2 LDB1 GUK1 SLC30A7 API5 TRIM28 ZBTB5 FBXO30 SIL1 PCYOX1 UNC45A URB1 TRIP6 ZNF703 SKIC2 CLPTM1L USP11 ITGA2
UQCRB NEDD4 DBNDD1 FEM1B TBR1 ERLIN2 CSNK2A1 EIF2AK4 ELF2 SEL1L MEGF8 GNE SACS CXCL5 DR1 MMP15 POLR3E AMD1 MIMS1 SCRIB TACC1 UBE2J1 ALS2CL KANSL1 PUM2
PDE4B SPECC1L KEAP1 HNRNPK FADS1 CHPF DROSHA SLC22A5 ZSWIM1 SSU72 ROCK1 TMX3 VIRMA CS BCAP31 PGK1 COL2A1 SPCS3 ARMH3 MBOAT2 NALF2 SRCAP NNT ZBTB40 LEMD3
SEMA6D SLC16A1 FDFT1 AKAP1 CTSB TET1 RAP2A PMPCA SMC1A MSH6 BAG1 RRAGD TCF25 MAP3K12 LTBP1 EHD2 STYX SLC25A44 NRAS TMEM178B TRIM3 ELK3 MFHAS1 SACM1L KBTBD4
SRSF9 ZYX HSPB6 RUFY2 PIM1 LIG4 TK2 SMIM15 UNC5B SLC35H1 MAP3K21 TEX2 CNNM4 GAS6 SIRPA HIRA DYNC1LI2 WDR54 KMT2E SLC12A6 NFIA JAK1 IPO13 MFSD1 AMOTL1
TRAFD1 MED26 KIF13A PER1 MPZL1 ADCK2 VDAC1 GPRC5A FERMT1 TNFAIP1 NIPBL SLC38A7 VEZF1 C11orf24 SSRP1 GOLGA1 UROD JMJD6 COL6A1 TSLIG3B EDC4 RPS6KA5 DECR1 TMED7 PTGES3
VPS53 LRP8 TSLIG2 NHLRC3 REL H2AZ2 NUMB PLXNA2 NPEPPS EIF3A FBXW5 FAM110C MBNL2 LRRN1 CNPY3 RNF125 TP53INP1 SETD1B SMAD4 ASIC1 AGPAT1 CLCN3 TNRC6C ZNF507 RELA
CDC42SE1 FBXL16 EIF5AL1 UBTF MBTPS2 CELSR3 KCNK6 APBB3 NPHP3 ZBTB44 PSMB7 ZNF532 ZFTA ECPAS XIRP2 TARS2 NT5DC2 TLE4 UBE2I IBTK CISD3 LGALS3 USP9X GTPBP3 ACP1
SLC25A32 DOCK1 PLAU NOC4L VEGFA ZZEF1 RAMAC KAT6A ASCC3 TRIM2 GPR160 NR2F6 UBE2G1 SCP2 UMPS HMGCS1 REV3L AIMP1 COL1A1 MGA RNF213 JAKMIP2 DDX3X C19orf47 PLEKHO1
TOP2B CAMK1 ZNF644 CNPPD1 FZD6 PCDHA12 PDPR RAD1 SKIDA1 INPP1 TCF12 CDC42SE2 CYP1B1 CDK12 ASXL1 OTUD7B RAD21 FGF2 RAPH1 VPS18 DNAJC6 ZBED1 DVL3 ARHGEF7 ZNF23
LARP1B DGKA POP1 FAM53B PTPRU SHMT2 STT3A TMEM203 DCTN5 ZDHHC18 SEPTIN5 E2F3 TMEM201 PPIP5K2 RBM22 GABPB2 NPTN FBN1 TLK1 SSR3 OPA1 PALLD COPB2 PTCD3 HNRNPDL
TIAM1 SCN2A ZDHHC6 SLC45A4 DHX57 PAN3 FBXL15 ATP5MC3 CARMIL1 CTU1 NRDC GOLGA4 SCAMP1 SLC6A9 YOD1 GFM2 RAD51C GPS1 LOXL2 SEH1L ARV1 ALCAM DDX3Y DMPK MCCC1
MED15 ZNF623 TSC22D2 ARGLU1 ATE1 RBM26 BECN1 SCAI ZDHHC17 KRT80 SLC38A10 YES1 NDUFC2 ENDOD1 PEAK1 ANKHD1-EIF4EBP3 PHC3 CAB39 EXTL3 RDH13 ATP1B3 SYT1 APEX1 TENT4B ZNF655
SS18L1 ARL5B AGAP2 BCL7B OBI1 SLC2A1 HNRNPA2B1 DDX19A CANX WTAP ANKRD11 GRINA PFAS MAPRE1 DOT1L GPR153 HERPUD1 COQ5 CALR SLC25A22 CELSR2 MAIP1 ZNF431 WDFY2 OGA
MRPL40 ACADVL ZFHX4 SHOC2 CNIH1 LAPTM4B IGFBP4 GLT8D1 TNFRSF10B FBXL18 RDX PTPN4 CYRIB BNIP2 SMAP1 ARHGAP29 SMARCD1 N4BP2 TAP2 TMEM263 KBTBD11 ITGB5 MYO5B DDX24 HEXIM1
EPG5 DPP3 PDCD2L CNNM2 RSL1D1 SPATA13 ARHGEF3 NRARP LRRC59 ADCY6 HDHD2 ACVR2B ZMYND19 KPNA4 MFF ZHX2 TRAF2 FOXN2 METTL14 ERCC6 SERBP1 AMMECR1L SLC60A1 SLC30A4 GAPVD1
DENND2D FH SMIM13 LUZP1 GPR27 LPCAT1 LCP1 IGSF8 TNRC18 KLHL11 NHLRC2 BICD1 ARHGEF12 PITPNM3 TBPL1 LRPPRC MAF1 TMEM145 CBX8 ZNF778 COPB1 TRAF4 UTP20 UCHL1 PRDM4
SDCBP QSOX2 GTF3C5 MGAT4B NEURL1 TMEM185B PANK1 SORL1 KIF21A SLC71A1 TCF3 HERC2 DMTN PLAGL2 DNAJC5 SENP3 ATF2 PRODH MED13 CASKIN2 SPATA2 OGFR POM121C HAPSTR1 FNBP4
ZCCHC8 USP14 TRIM71 HOOK1 MYO5A TMEM101 SNIP1 SZT2 ERMP1 RAB3B GOT1 DGCR2 TMEM214 PIAS1 SMIM8 RAP1A ACADSB WDR20 PHLDA1 EHBP1 ISG20L2 ABHD14A-ACY1 CDKN2AIP POLR2G RPL35A
CHKA ANKRD44 H2AC12 ESRRA ARFGAP2 DDA1 PHF3 SMURF1 ZXDA SPTLC1 AHCTF1 ZNF451 SMG1 SPATS2L NFAT5 MACIR NAPA WLS RABGGTA HSPE1 SUFU MRPL17 ZBTB10 WDR13 PAK1
PLEKHA7 SHISA5 AGRN RPS27A DUSP4 ENSG00000284292 TADA1 MRRF AP2B1 ERC1 ATP6V1C1 ZNF365 MINK1 TRIO MDH2 MAP4K4 FASTKD4 PDSS2 NDST1 RETREG3 ELP3 GYS1 SAR1A SMU1 LRRC61
ENPP4 RIMOC1 MBNL1 FBXW9 PKM ENSG00000263020 SAMTOR PAPOLA PPP6R3 LHFPL2 NCKAP5L STARD4 ATP5F1A KBTBD2 KRAS ZDHHC9 BCL9L SRSF11 PODXL2 MED11 GLRX3 NOP2 PAXBP1 MTR INPP5F
NLGN2 TAOK2 SNX11 TOMM6 DCBLD2 COL6A3 UBP1 UBE2K STARD7 ATP6V1H FARP1 LRRK1 CAMTA1 RABGEF1 PLXND1 KDM2B DPP8 ACSL5 GIGYF2 QPCTL OGFRL1 LTA4H KANK1 KIAA0825 UTP15
NPAT NAA15 EPM2AIP1 USP16 FBXO7 IL1RAPL1 RECK NFX1 SF3B2 NOP58 SLC67A1 PHKA1 SLC39A13 PFKL KARS1 LSM14B ZNF292 GOLGA5 RAB7A DHRS7B ITM2B RBCK1 GABARAPL1 NAA16 SPTBN2
GLYR1 PTPDC1 CACNA1I MPV17 YPEL2 MTCL1 SEC16A SMAD5 DCTN4 PDE12 AKR1A1 KIF3C RAE1 CNOT10 ZNF398 DUSP14 RALY PRPF31 METAP1 PRKD2 GATAD2B FKBP1A SLC38A1 RAB4A HSF1
PSMD6 OGFOD1 TENT4A VPS13D FSTL1 ATP5PB ALB ELAPOR1 UBE3C C2CD2 AKIRIN1 CTSD PLAA CAMSAP1 CYP26B1 DEF8 ELL2 ATRX LATS2 PDCD2 LMTK2 TSPAN3 SKIL TIPRL CPEB2
MTHFD2 NIPA2 FZD7 SLC25A16 DYRK1A WDR6 AGAP3 FADS2 CORO7 CANT1 CCDC6 GLG1 VEGFB ASTE1 DDX23 RTN4 ADSS2 ESRP2 ZFYVE16 PABIR1 DCTN1 ARRDC3 TYK2 HECTD4 TBL1XR1
PATZ1 BRD4 HK1 FBXO41 DGAT1 RBM25 PPAT DOCK7 FOXK1 PCBP1 SINHCAF ZDHHC3 WNK1 SAMD8 EZH1 CSF1 ISOC1 CACNA1G GDI2 PSMD4 CGAS TOM1 LRRC14 TMED5 SLC50A1
SPINT1 DOCK6 ARPC2 METTL22 ATR PHF12 PPP1R12A FNBP1L USF1 KCNH2 CCDC127 TRIM33 PEX5 GPR84 USP42 DIDO1 MAPK7 MAPRE3 HPCAL1 LTBP2 LMTK1 MAP2K3 CYB5D1 UBFD1 FAM43A
SREK1 SOCS6 HIVEP1 MPP2 CXXC1 PAQR9 NPR1 ZBTB21 PDPN DNM1L SIPA1L1 EXOC3 EPRS1 USP15 CERT1 SEL1L3 SH3PXD2A NAA80 PSMD11 ARL14EP DCTD NEO1 CABIN1 PTPRA LRRC8D
ALDH3B1 HDLBP EPC1 ADAM23 MYCBP2 VARS1 SENP1 ASB7 VAT1 OSTF1 NEURL1B FOXP4 TTC1 FAM117B PHC2 CLOCK POLR1A RASA1 AFF4 DHX8 ADAR CNBP ETV3 MTMR12 FAM168A
IL6ST TRIM26 ATP6AP1 TADA2B NOCT SYNGR2 RANGAP1 MAN1A2 ITGA9 NR3C1 DDR1 SEC31A TRA2B VAMP2 CLCC1 NUP155 FHIP2B ZNF724 GALNT13 PHF2 SAV1 CREBBP MAP2K7 DLGAP4 PRTG
CDK10 GNPNAT1 PKN2 PON2 PRELID1 ZBTB39 SYT4 RC3H1 ATP11C MRPL27 PPP3CB EHD3 MOB1A TFDP2 MGAT4A WBP1L ARPC5L TSPYL2 XPO6 CHMP1A COPA CNOT6 DMXL1 ANKIB1 ARID1B
GMPS DSP RNF168 SRPRA RNF103 COL1A2 UBE2Q1 BAMBI PSMF1 DHX15 ELK4 VCAM1 EP300 EGLN1 RGS3 PIAS3 GPR157 TLE3 GPR137 MBD5 CEBPZ LRRC3 CORO1C CCNT2 ZNF462
PROSER1 PYGO1 NAP1L2 SLC49A4 CORO7-PAM16 TRIM35 ARK2N GNAI2 GPBP1 PDCD7 SRSF10 IDI1 MACF1 L3MBTL2 CNP VPS45 CMIP CCDC93 MARCHF6 ADRA1B EVPL COIL LRRFIP2 ADH5 ALG8
RHBDD3 CLTC PPARA C11orf68 USP25 RUSC1 NIT1 ZNF622 CD46 SLC4A7 EXD2 PES1 RNF26 PDK4 PCDH1 APEX2 BOD1 RERE BAG4 KLHL9 TAPT1 TMED7-TICAM2 SOCS7 ISYNA1 ZBED6
ERO1A GOLGB1 ADGRE5 HSPG2 HSD17B11 WWP1 XPO5 ID2 TMEM127 HEATR1 DNAJC8 PPP2R5D MRPL28 PPIL4 MAP1B ZNF326 ARMC8 SLC38A5 PTPN1 FAM120B PHKB NUAK1 TFRC USP19 GXYLT1
ZNF766 CRKL MAN2A2 ARHGEF10 FAM222B TECPR2 RABGAP1 WWTR1 RBBP5 KPNA6 DSTYK ING1 FAT4 DCUN1D4 LCOR ATP2B4 POP7 FYRD1 HDAC1 H2AC8 MRPL13 MKNK1 CCP110 NARS2 AAMP
MAFK UBE2B EEIG1 PRPF39 SCYL3 FHIP1B WFS1 BCL2L2 PRKAA2 SLC6A8 PSMA3 GNAS PFKM POGZ RNF217 TM7SF2 ITGA5 EMSY LRRC7 PCMTD1 CPSF6 TRIQK NFIL3 TRIP11 SCAF8
FARSB LRRFIP1 MAP3K11 ZNF410 DDHD1 FAM217B SHKBP1 BPNT2 ZCCHC14 TCP1 BEND3 FKBP10 PTPRJ MAP2K1 TSN NOP9 ANKLE2 NHSL3 MRGBP RRM2B SUCLA2 PPFIA3 FBXL20 ANKRD13C CCT4
METAP2 HERC4 ADCY1 RICTOR ANGEL1 AHCYL1 BLTP1 MAST3 LONRF1 PSMD3 ARNT2 KIF5A RPS5 TOR1B DNAJB6 ITGB4 ORMDL3 SLC31A1 APPL2 ESPN ERI2 ARF6 BLVRB FBXO34 TOR1AIP2
SLC3A2 UTP3 UNC13A CAMTA2 FNDC3B AP3B1 HSP90B1 MADD SPNS1 PCNX2 RBM28 FADS3 CD59 MOB4 CSK TTYH3 ANXA11 TBC1D14 PURB SLC66A2 CSPG4 SDHC TRRAP SRGN CEP97
B3GNT2 GTF3C6 PPIG GATA6 GANAB USP47 TNIK ADGRA2 LIPE FST AEN PANX1 THOC1 SLC35B1 B4GALNT4 PPP2CB PCNT YAP1 ADD3 MED23 BNC2 DMWD TPGS1 RAPGEFL1 NYAP1
CCDC47 WDR43 CSE1L OTULIN DSG2 SLC52A2 KDSR COLGALT1 SLC35D1 UBE2F CYFIP1 PWWP2A IRF5 SLC26A6 AGPAT5 ABCC1 ZNF521 NOL9 UBQLN4 STK24 KDM3A FAM193B GCNT4 CSDE1 CCAR2
URGCP CDK8 TGFBRAP1 HDAC2 HDAC5 SLC7A1 GOLGA7 ECHS1 RBM12 KLC2 RNF31 NRIP1 DLD CNN3 ZC3H12C PPIB TSC1 PPP1R18 FOSL2 LPIN1 TIMM44 STK38 RAI1 TMEM50B NIN
C19orf12 TRIP12 TMOD2 KANSL2 ZFP36L2 HMGB1 SYNJ1 SLC44A1 ITPR1 RAB8B TUT4 ATXN7L1 NT5C3A CDYL PLEKHA1 MAN1A1 TGFBR1 L1CAM BMPR2 TPK1 FASN NPTX2 COL4A2 POU2F1 RBFOX2
LTBR YWHAZ AARS1 LENG9 XAB2 ARMC5 BBX PRMT5 AKAP13 PANK3 SLBP PSD4 GORASP2 HCFC1 XPO7 DYNLL2 HSPA8 PTDSS2 KCNB2 NUMA1 KCTD20 PSMC2 MYT1L RAD23B ZBTB37
SOAT1 KMT5B LDLR RBM3 TCIRG1 COX5A MCM3AP SBK1 RNF126 CCNC ZNF24 PGPEP1 ARF1 ABI2 RPS28 PLD3 MTFR1 HPN ITPR3 TNS3 PPM1K USP36 HNRNPLL DUSP1 BTRC
RBBP7 DST BAIAP3 EEA1 GATA2 LRFN1 TOE1 BRPF3 FLCN GHITM NRDE2 RFTN2 KMT2C PRRC2C C6orf120 HECTD1 QKI CNKSR3 GDI1 METTL5 WASL CDC42BPA PHF14 HSPD1 ARHGAP30
FBXO8 SMAD3 CYB5R4 DBNDD2 PAGR1 CREG1 CD2AP CALM2 STRN4 ARIH1 DENND4C RBM5 DCAF5 NFKB1 UTP6 EZR MMGT1 RNF114 SERPINH1 ZNF384 COX5B TEAD1 TRPS1 ATF6B SLC35A4
HMGA1 ISCU BIRC2 ZNF335 UBE2O TBL1X TBC1D16 UNC119B B4GALT3 CTR9 LOC128125822 KPNB1 CKAP5 RMDN3 HSPA9 CHD6 ACOX1 QSER1 DDX6 ZC3H15 RHOT1 CNOT1 MYO1C REEP3 CALCOCO2
PREPL SNX19 SHROOM3 ZNF275 MEX3C PLEKHA6 SRSF1 PDZD8 LRRC28 KIF26A GJA1 GNA13 TUBA4A U2SURP CILK1 EDF1 TAF13 FAM171A1 HMGXB4 COL7A1 ACTN3 PACSIN3 FNIP1 UBE3B HSP90AB1
POMK JKAMP MGLL DIP2A STXBP5 ATXN2L TMEM161A FA2H BMP2K KHSRP UPF1 NFATC2 SGK3 IRF2BPL DCAF15 PDRG1 PLEKHA2 BICRA PLEKHM2 ANKS1A SPTY2D1 SDAD1 GARS1 TAF6 ZNF609
RO60 SLC2A13 COL25A1 TDG OSR2 BABAM2 PAK6 C2orf81 MAP4K3 DCUN1D3 PEX6 SURF4 GOLGA3 VWA8 DUS4L GARRE1 WNT7B GAN CCT7 NLE1 MAMLD1 NUCB1 IST1 FBXO21 ZNF827
TMED2 TMEM223 UBE3A RUSF1 USP38 CEP350 IFIT2 KDM5B CPD RAPGEF1 MTHFR SUGP2 RBMS2 RPS3 VPS13C ABHD10 BAG3 TTN QRSL1 BLMH GFOD2 TIMMDC1 TACSTD2 MSANTD7 IDH3B
TOX2 TBCK KLHDC3 SDHA PHLDB1 UACA DCP2 ARFGEF2 RARG UNC5A RBM4B THAP1 PER2 PIAS2 PACS1 FGFR3 IQSEC2 THSD4 SLC38A12 HPS6 XIAP GPD2 PALS1 NCBP3 WDR19
SLC35A2 PLPBP SCAMP4 CDC50A DOK4 PRRC2A EIF4A1 TMED9 ALDH3A2 EPB41L1 SEPTIN11 TBC1D9 TAF15 CRTC3 UBXN1 CDAN1 WASHC5 KDM1A IREB2 PI4KB TWF2 MYO9B TTC3 SP1 BCL7A
FAR1 PDXK RUNX1T1 NCEH1 AMBRA1 PLCG1 CD276 UBXN7 MIDN MBD6 FRYL KIAA1549 ATL1 PGS1 SLC20A1 CCDC12 RIMS3 TRIM47 ZBTB20 KLHDC10 PICALM FBXW7 SDC4 SEPTIN2 TENM2
CCDC57 ORC4 RBM24 BRF2 UBA2 EEF2 XKR8 NUP153 PADI2 DUSP2 KIF5B PLCXD1 ZMYM1 BDH1 UBE2N CHMP4B ENDOV FDXR METTL25B PDPK1 ATP1A1 PSMD7 MIDEAS EPAS1 CDC23
RGP1 CTIF GNB1 NDUFB10 NR2C2 FRAS1 BACE2 NCOA1 PAK2 BSG TERF2IP CIRBP OS9 RSF1 SSH1 USP3 GLO1 NOL6 NDUFB5 SPRED1 SUPT5H RC3H2 ZNF740 CORO1B ENAH
MIA3 LUC7L SEC22B GABPB1 MAP3K7 GZF1 SSB SHC1 GPX8 SETD5 GFOD1 RPS6KB1 FOXJ3 SEC61A1 DRD4 KDM5A ELFN2 FBXO45 PLS3 CDC42EP2 SLMAP VHL PRR12 CNOT9 ADGRF5
RAP2B SLC25A37 GAD2 PEX26 SRPRB UBE4A LZTR1 SLC39A9 FTSJ3 IMPDH1 MICALL1 HEXB RIPK2 UGCG SNX33 PSD3 ADGRL2 HIKESHI EIF2AK1 MAPK9 MAGEF1 RAB5IF IFNAR1 PXN ZFHX3
CMTM4 DDX46 SETD1A PRR3 RUVBL1 COASY RAB3GAP2 BRD8 IER3 DAB2IP SCYL2 CDV3 ARFGEF1 UVSSA TRPC1 SEC24A PDHB POLR1G MYLIP DHCR24 TTBK2 PSMD5 PCMT1 RHBDF2 SH3GLB1
SH2D2A TAP1 EFR3A PYURF SLC2A3 NUP98 ALDH18A1

Targets supported by HITS-CLIP, PAR-CLIP, RIP-Seq (52):
SF3B1, CCND3, SMARCA4, G6PD, SLC61A1, SUPT6H, CCND1, ALAS1, INCENP, TPRA1, MYH9, ACTB, TNFAIP3, SPTAN1, SLC16A3, AMOTL2, ACTN1, MRPL20, SPTBN1, THBS1, BOLA3, ACTG1, SLC6A6, PRKCSH, CEMIP2,
CHD4, ACP2, AHNAK, DAG1, WDR83OS, PLAUR, PGD, PODXL, MAP3K14, EXT2, MMADHC, IFRD2, LY6E, OGDH, ABCB6, ARL8A, GRAMD1B, MARS1, TNFRSF1A, TMED1, AP2A1, RPLP0, IGF1R, MOCS3, CD151,
RPN2, ACTN4

Targets supported by HITS-CLIP, PAR-CLIP, RIP-Seq, qCLASH (8):
- DHX38 (DEAH-box helicase 38)
- FLNA (filamin A)
- GTPBP4 (GTP binding protein 4)
- IRF2BP2 (interferon regulatory factor 2 binding protein 2)
- PFN1 (profilin 1)
- POLR2L (RNA polymerase II, I and III subunit L)
- TUBB4B (tubulin beta 4B class IVb)
- ZC3HAV1L (ZC3HAV1 like)

Targets supported by HITS-CLIP, PAR-CLIP, RNA-Seq (10):
- NR1D2 (nuclear receptor subfamily 1 group D member 2)
- IFRD1 (interferon related developmental regulator 1)
- PLEKHB2 (pleckstrin homology domain containing B2)
- ENTPD4 (ectonucleoside triphosphate diphosphohydrolase 4)
- TRAPPC1 (trafficking protein particle complex subunit 1)
- ASNS (asparagine synthetase (glutamine-hydrolyzing))
- KIF3B (kinesin family member 3B)
- MT1E (metallothionein 1E)
- VMA21 (vacuolar ATPase assembly factor VMA21)
- CDC37L1 (cell division cycle 37 like 1, HSP90 cochaperone)

Targets supported by HITS-CLIP, PAR-CLIP, qCLASH (167):
CIC, DHX33, AQR, DYSF, NUP205, CAPRIN1, NUFIP2, SPEN, SEC24C, CDK13, FBXO3, GNS, IPO8, ATP2C1, EXOC8, TUFT1, DDX56, LAMC1, ATP6V0E1, PIGM, RPUSD3, SMARCA5, RPL13A, SLC39A6, CBX4,
AKAP12, CHD1, SRM, CAPZA1, AVL9, SRGAP1, MLLT6, PYCR2, POLR1C, ENSG00000254692, LETM1, MCU, EIF2S3, PPIL1, B4GALT5, MYOF, ARCN1, ETF1, ATL2, PSMB6, GFPT1, RNPEPL1, UBR4, TRAPPC10, DEK,
HNRNPA3, INTS1, NOL4L, NFE2L1, RIF1, LRCH3, UBQLN1, ABL2, PABPC1, KLHL18, LRRC1, SLC19A2, PGAM5, DNAJC10, RPRD2, DYNC1H1, PATL1, BTBD1, MAPKAPK2, SCD, MTPN, SLC44A2, PPIF, PRKAA1, PLK2,
VIM, TMED10, RAB2A, SP2, MRPL3, NUCKS1, ANKRD28, TMEM33, ECH1, PIP4K2A, FAM149B1, CCT3, PURA, RFK, ATP2A2, GOLGA2, PSMD8, ABR, MAP1S, WDR36, UBN2, NIBAN2, MAPK1, SMG6, TES,
XRCC6, ZNF281, ADNP, EXT1, CHD2, FAM199X, YTHDC1, RTCB, SF3B4, UHMK1, SOWAHC, PPME1, RPS6KA3, YY1, RBM14, RNF138, HMGA2, CAND1, TNPO1, SDC2, PTBP1, PRKDC, FAM120A, FBXO28, FAM120C,
SLC7A5, DEGS1, EIF1AX, FUT4, HIPK2, PCNX1, GTF2B, TM9SF2, SYPL1, YWHAG, TRIM9, MIGA1, XPC, TRMT112, CDC42BPB, STAM, PLP2, RASA2, NELFB, IRS1, NECTIN3, SIAH2, SLC25A6, YRDC, PLEC,
SNRNP40, EHMT1, GCN1, DYRK2, TM9SF3, CCDC50, SIK3, HSP90AA1, KMT2A, TTLL12, SMURF2, VCPIP1, PARP12, CSNK1A1, PABPC4, GSTP1, CTSA

Targets supported by HITS-CLIP, RIP-Seq (8):
FHL2, MYO10, TMEM35B, POLR3K, TM9SF1, SDF2L1, IL11, UNKL
